B-Cell Malignancy, Low-Grade
Homo sapiens, Harmonizome dataset DisGeNET Gene-Disease Associations

Link: https://www.disgenet.org/browser/0/1/0/C1868683
Set type: disease
Association: gene-disease associations curated from genetic association studies
Measurement: genetic association by data aggregation from genome-wide association and other genetic association studies

Genes (320):
ABCB1, ABCB4, ABCC1, ABL1, ACP3, ADIPOQ, AHSA1, AICDA, AIMP1, AIMP2, AK3, AKT1, ANG, ANGPT2, ANP32B, ANXA5, APAF1, ARHGAP20, ARHGAP24, ARL11, ARR3, ATAD1, ATM, ATR, BAG1,
BAX, BCL10, BCL11A, BCL11B, BCL2, BCL2A1, BCL2L1, BCL2L11, BCL3, BCL6, BCR, BRCA1, BRCA2, BTG1, BTK, CASP3, CASR, CCND1, CCND2, CCR7, CD180, CD19, CD1C, CD1D, CD2,
CD200, CD27, CD28, CD34, CD38, CD40, CD40LG, CD5, CD52, CD53, CD70, CD74, CD79A, CD79B, CD80, CD86, CD8A, CD8B, CDK2AP2, CDKN1B, CDKN2A, CDKN2B, CDKN3, CDR2, CFH,
CHST11, CIB1, CLEC4D, CR2, CRK, CRY1, CRYGC, CSF3, CTLA4, CTNNB1, CTPS1, CTTN, CUL5, CUX1, CXADR, CXCL12, CXCL8, CXCR3, CXCR4, CXCR5, CYP1A1, CYP2C9, DAP, DBH, DCDC2,
DCK, DCN, DERL3, DNM1L, DNMT1, DOK1, DPP4, DUSP8, EGF, EGFR, EIF2AK2, ERCC1, ERCC2, ETV3, F2R, F9, FANCB, FAS, FASLG, FCER2, FCGR3A, FCGR3B, FCRL1, FCRL2, FCRL3,
FCRL4, FCRL5, FGF2, FGFR3, FH, FOS, FOSB, GABPA, GDE1, GEM, GLI1, GNAS, GNLY, GORASP1, GPRC5A, GRAP2, GSTM1, GUSB, HCLS1, HLA-G, HMMR, HPSE2, HRAS, HSP90AA1, ICAM1,
ICOS, IFNG, IGH, IGK, IGL, IKZF3, IL10, IL11, IL15, IL15RA, IL18, IL18R1, IL18RAP, IL1A, IL1B, IL1RN, IL2, IL21, IL22, IL2RB, IL3, IL33, IL4, IL5, IL6,
ISYNA1, ITGAL, ITGAX, ITGB2, JAK2, JUN, JUNB, JUND, KCNRG, KHSRP, KIR2DL5A, KIR2DL5B, KIR2DS1, KIR2DS3, KIR3DL1, KRAS, KRT20, LAIR1, LAMTOR2, LILRB4, LOC102723407, LOC102724971, LOC105379528, LPL, MAP3K8,
MAPK1, MAPK14, MARCKSL1, MCL1, MDM2, MME, MMP9, MS4A1, MYC, MYD88, NCKAP1L, NFE2L2, NFKB1, NFKB2, NGF, NOS2, NOTCH1, NOTCH2, NPAT, NR1I3, NR3C1, NRAS, NT5E, NTSR2, OCA2,
ORAI1, P2RX7, PACC1, PAX5, PDE4A, PDLIM7, PEA15, PEG10, PGM3, PIK3CA, PIK3CB, PIK3CD, PIK3CG, PIM2, PLAAT4, PLAT, PLK2, POLDIP2, POT1, POU2F2, PPP2R1B, PRKAR1A, PROM1, PSIP1, PTEN,
PTK2B, PTN, PTP4A2, PTPA, PTPRO, RAD51, RAG1, RARS1, RB1, RBM45, RELA, RNF19A, ROR1, RPP14, RPS15, RTEL1, S100A9, SDC1, SEC14L2, SELL, SETDB2, SF3B6, SIGLEC7, SLC22A2, SLC2A1,
SLC7A4, SMUG1, SPG7, SPRYD7, ST13, STAT1, STAT5A, STAT5B, SUB1, SULT1E1, SYK, SYT1, SYVN1, TBC1D9, TCF3, TCL1A, TCL1B, TERF1, TERT, TGFBR1, TLR2, TLR4, TLR7, TLR9, TNF,
TNFRSF13C, TNFRSF17, TNFRSF1B, TNFSF13, TNFSF13B, TP53, TP73, TRAF1, TRAF2, TRAT1, TRH, TRIM13, TUFM, TWSG1, VAV1, VEGFA, WLS, WNK1, XIAP, ZAP70
